Periotic mesenchyme cell, Cochlear duct
Mus musculus, CellMarker 2.0

Papers: Mapping the regulatory landscape of auditory hair cells from single-cell multi-omics data. Genome research 2021 (PMID 33837132)
Tissue: Cochlear duct
Condition: normal

Marker genes (2):
- Pou3f4 (POU domain, class 3, transcription factor 4): experiment (PMID 33837132)
- Tbx18 (T-box18): experiment (PMID 33837132)
